# Distal myopathy with anterior tibial onset ORPHA:178400

Organism: Homo sapiens
Source: Enrichr library Orphanet Augmented 2021
Set type: genes associated with a disease
Resource: http://www.orphadata.org/

Genes (101):
- CSF3R (colony stimulating factor 3 receptor)
- CLEC12B (C-type lectin domain family 12 member B)
- SIRPA (signal regulatory protein alpha)
- LILRA1 (leukocyte immunoglobulin like receptor A1)
- S100A9 (S100 calcium binding protein A9)
- BMX (BMX non-receptor tyrosine kinase)
- CAVIN2 (caveolae associated protein 2)
- CDA (cytidine deaminase)
- HLX (H2.0 like homeobox)
- FCGR3A (Fc gamma receptor IIIa)
- FPR1 (formyl peptide receptor 1)
- SIGLEC7 (sialic acid binding Ig like lectin 7)
- CXCR1 (C-X-C motif chemokine receptor 1)
- CD300LF (CD300 molecule like family member f)
- BST1 (bone marrow stromal cell antigen 1)
- SIRPB2 (signal regulatory protein beta 2)
- THBD (thrombomodulin)
- LILRB2 (leukocyte immunoglobulin like receptor B2)
- FOLR3 (folate receptor gamma)
- GGTA1P
- CPPED1 (calcineurin like phosphoesterase domain containing 1)
- CSF1R (colony stimulating factor 1 receptor)
- CYP27A1 (cytochrome P450 family 27 subfamily A member 1)
- C3AR1 (complement C3a receptor 1)
- PLB1 (phospholipase B1)
- MARCO (macrophage receptor with collagenous structure)
- LRRC25 (leucine rich repeat containing 25)
- HBA2 (hemoglobin subunit alpha 2)
- MGAM (maltase-glucoamylase)
- OSCAR (osteoclast associated Ig-like receptor)
- AQP9 (aquaporin 9)
- DYSF (dysferlin)
- TREM1 (triggering receptor expressed on myeloid cells 1)
- SIGLEC1 (sialic acid binding Ig like lectin 1)
- FES (FES proto-oncogene, tyrosine kinase)
- LRRK2 (leucine rich repeat kinase 2)
- FPR2 (formyl peptide receptor 2)
- LYVE1 (lymphatic vessel endothelial hyaluronan receptor 1)
- CEACAM4 (CEA cell adhesion molecule 4)
- SIGLEC9 (sialic acid binding Ig like lectin 9)
- TM6SF1 (transmembrane 6 superfamily member 1)
- S100A12 (S100 calcium binding protein A12)
- ADGRG3 (adhesion G protein-coupled receptor G3)
- OR52K3P (olfactory receptor family 52 subfamily K member 3 pseudogene)
- TLR2 (toll like receptor 2)
- F13A1 (coagulation factor XIII A chain)
- CEACAM3 (CEA cell adhesion molecule 3)
- CD14 (CD14 molecule)
- TYROBP (transmembrane immune signaling adaptor TYROBP)
- MPP1 (MAGUK p55 scaffold protein 1)
- CD300LB (CD300 molecule like family member b)
- SIRPD (signal regulatory protein delta)
- CLEC10A (C-type lectin domain containing 10A)
- CD300E (CD300e molecule)
- VSIG4 (V-set and immunoglobulin domain containing 4)
- HBB (hemoglobin subunit beta)
- SLC15A3 (solute carrier family 15 member 3)
- MNDA (myeloid cell nuclear differentiation antigen)
- VWF (von Willebrand factor)
- IRAG1 (inositol 1,4,5-triphosphate receptor associated 1)
- STAB1 (stabilin 1)
- MS4A6A (membrane spanning 4-domains A6A)
- TLR4 (toll like receptor 4)
- RASSF4 (Ras association domain family member 4)
- GIMAP8 (GTPase, IMAP family member 8)
- S100A8 (S100 calcium binding protein A8)
- LILRB3 (leukocyte immunoglobulin like receptor B3)
- ADGRE3 (adhesion G protein-coupled receptor E3)
- AC018755
- CLEC4D (C-type lectin domain family 4 member D)
- FCGR3B (Fc gamma receptor IIIb)
- FCGR1CP (Fc gamma receptor Ic, pseudogene)
- TLR8 (toll like receptor 8)
- TNFRSF10C (TNF receptor superfamily member 10c)
- CMKLR1 (chemerin chemokine-like receptor 1)
- PLVAP (plasmalemma vesicle associated protein)
- FCGR1A (Fc gamma receptor Ia)
- P2RY13 (purinergic receptor P2Y13)
- NHSL2 (NHS like 2)
- LOXHD1 (lipoxygenase homology PLAT domains 1)
- ARAP3 (ArfGAP with RhoGAP domain, ankyrin repeat and PH domain 3)
- GIMAP4 (GTPase, IMAP family member 4)
- SELP (selectin P)
- PHOSPHO1 (phosphoethanolamine/phosphocholine phosphatase 1)
- TNFAIP2 (TNF alpha induced protein 2)
- FCN1 (ficolin 1)
- LILRA3 (leukocyte immunoglobulin like receptor A3)
- ITGAX (integrin subunit alpha X)
- HK3 (hexokinase 3)
- ADAMTSL4 (ADAMTS like 4)
- GLT1D1 (glycosyltransferase 1 domain containing 1)
- CSF2RB (colony stimulating factor 2 receptor subunit beta)
- SLC46A2 (solute carrier family 46 member 2)
- ANPEP (alanyl aminopeptidase, membrane)
- FCGRT (Fc gamma receptor and transporter)
- SCARF1 (scavenger receptor class F member 1)
- PECAM1 (platelet and endothelial cell adhesion molecule 1)
- CD93 (CD93 molecule)
- NFAM1 (NFAT activating protein with ITAM motif 1)
- FCGR1BP (Fc gamma receptor Ib, pseudogene)
- MS4A4A (membrane spanning 4-domains A4A)
